GO term: isoprenoid biosynthetic process
Species: Sus scrofa
Database: Gene Ontology annotations
Description: The chemical reactions and pathways resulting in the formation of an isoprenoid compound, isoprene (2-methylbuta-1,3-diene) or compounds containing or derived from linked isoprene (3-methyl-2-butenylene) residues.
Identifier: GO:0008299
Synonyms: isoprenoid anabolism; isoprenoid biosynthesis; isoprenoid formation; isoprenoid synthesis
Parent terms: is a isoprenoid metabolic process; is a lipid biosynthetic process
Child terms with annotated genes: isopentenyl diphosphate biosynthetic process (6); polyprenol biosynthetic process (1); terpenoid biosynthetic process (16)
Aspect: biological process
Evidence codes: IBA biological aspect of ancestor; IEA electronic annotation

Genes annotated directly (3):
- PDSS1 (decaprenyl diphosphate synthase subunit 1): involved in, IEA; IBA
- GGPS1 (geranylgeranyl diphosphate synthase 1): involved in, IEA; IBA
- HMGCR (3-hydroxy-3-methylglutaryl-CoA reductase): involved in, IEA; IBA

Genes annotated directly: involved in, IEA (10):
HMGCS1 CRPPA PDSS2 FDPS LOC110260333 COQ2 MVK HMGCS2 LOC100625049 MVD

Further genes annotated to more specific terms (12):
- ALDH1A1 (aldehyde dehydrogenase 1 family member A1)
- ALDH1A2 (aldehyde dehydrogenase 1 family member A2)
- ALDH1A3 (aldehyde dehydrogenase 1 family member A3)
- DHDDS (dehydrodolichyl diphosphate synthase subunit)
- DHRS9 (dehydrogenase/reductase 9)
- DPM1 (dolichyl-phosphate mannosyltransferase subunit 1, catalytic)
- DPM2 (dolichyl-phosphate mannosyltransferase subunit 2, regulatory)
- DPM3 (dolichyl-phosphate mannosyltransferase subunit 3, regulatory)
- LSS (lanosterol synthase)
- PMVK (phosphomevalonate kinase)
- RBP1 (retinol binding protein 1)
- RPE65 (retinoid isomerohydrolase RPE65)
